Organism: Caenorhabditis elegans
Source: WormEnrichr library GO Cellular Component AutoRIF Predicted zscore
Set type: genes predicted for the term from their co-expression with genes already linked to it

Genes (200):
abts-3, acr-12, acr-2, acy-2, amt-3, apt-9, arcp-1, B0563.6, bbs-8, C03H5.6, C34B4.3, cab-1, cah-2, cah-6, cal-4, cdka-1, ceh-24, cest-19, cha-1, cho-1, cka-2, ckr-1, clh-2, cmk-1, cpna-5,
crf-1, daf-37, dgk-5, DH11.5, dmsr-8, dop-2, dop-3, dop-5, drn-1, egl-21, exp-2, F02C12.2, F10E7.9, F19C6.3, F20A1.4, F20D6.8, F25E5.16, F26E4.3, F28E10.1, F32B4.5, F44G4.7, F54C9.7, F54G2.1, F57C7.4, flp-1,
flp-9, frm-8, frpr-2, frpr-9, gar-2, gbb-2, glb-25, glc-3, glr-5, gpr-158, H01G02.3, H10D18.1, ida-1, ilcr-1, irk-1, jip-1, jnk-1, K02F2.5, K09E4.4, kcnl-1, kcnl-3, kin-1, kvs-1, kvs-2, kvs-3,
lgc-38, lgc-39, lgc-4, lgc-56, lgc-57, lgc-58, lge-1, lim-4, lron-5, lron-6, madd-4, marc-5, mec-17, mec-18, mec-3, mec-7, mec-9, mfsd-6, mgl-3, nca-2, ncx-4, nlp-13, nlp-14, nlp-18, nlp-21,
nlp-99, npr-10, npr-16, npr-18, npr-2, npr-27, npr-29, npr-3, npr-43, npr-7, nrsn-1, nrx-1, nssp-30, nssp-70, oig-5, osm-5, pde-1, pde-4, pdf-1, pgal-1, pghm-1, pll-1, prhg-1, qui-1, R02D5.6,
R05G9.5, R13H7.2, rab-3, rbf-1, rga-6, rgs-3, rgs-6, rimb-1, sbt-1, seb-3, ser-2, shk-1, shw-1, sipa-1, slo-2, snet-1, snn-1, snt-4, snt-7, sol-1, sphr-1, sre-23, srsy-2, ssr-2, sto-2,
sto-6, str-38, sue-1, sul-2, syd-1, T06G6.3, T09B9.3, T10G3.8, T13A10.2, T27A10.2, T28D6.5, tag-180, tbc-16, tbc-8, tmem-132, tpan-1, trk-1, tsp-7, twk-17, twk-43, tyra-3, ubc-17, unc-10, unc-104, unc-14,
unc-17, unc-18, unc-2, unc-25, unc-41, unc-46, unc-58, unc-79, unc-80, unc-86, VM106R.1, W02C12.2, W05H12.1, xbx-9, Y106G6G.2, Y73F8A.5, Y9C2UA.1, ZC443.4, ZC581.9, zig-5, ZK1067.4, ZK265.7, ZK54.3, ZK721.3, znf-474

Set: ionotropic glutamate receptor complex (GO:0008328)
